# Behr syndrome

Organism: Xenopus tropicalis
Source: Alliance of Genome Resources disease annotations
Evidence codes: IEA electronic annotation

A nervous system disease characterized by early-onset optic atrophy, ataxia, pyramidal signs, spasticity, and intellectual disability that has material basis in homozygous or compound heterozygous mutation in the OPA1 gene on chromosome 3q29.

Associated genes (1):
- opa1 (optic atrophy 1 (autosomal dominant)): implicated via orthology, IEA based on OPA1 (Hsa); IEA based on MGM1 (Sce)

Identifier: DOID:0111580
Synonyms: ABORTIVE CEREBELLAR ATAXIA; Abortive cerebellar ataxia (BEHRS); BEHRS; infantile hereditary optic atrophy, Behr complicated form of; infantile hereditary optic atrophy, with neurologic abnormalities; optic atrophy in early childhood, associated with ataxia, spasticity, mental retardation, and posterior column sensory loss
Parent terms: is a autosomal recessive disease; is a intellectual disability; is a syndrome; is a optic atrophy; is a Hearing Loss; is a Ataxia; is a Spasm
